Compound: THALIDOMIDE
Species: Homo sapiens
Database: DGIdb

Targets (37):
- SNORD68 (small nucleolar RNA, C/D box 68): PharmGKB
- VWF (von Willebrand factor): NCI
- DDB1 (damage specific DNA binding protein 1): inhibitor; ChEMBL
- ATP7A (ATPase copper transporting alpha): PharmGKB
- CYP1A2 (cytochrome P450 family 1 subfamily A member 2): NCI
- CTNNB1 (catenin beta 1): PharmGKB
- CUL4A (cullin 4A): inhibitor; ChEMBL
- TNF (tumor necrosis factor): TEND, TTD, TdgClinicalTrial
- GSTT1 (glutathione S-transferase theta 1): PharmGKB
- FCGR3B (Fc gamma receptor IIIb): NCI
- PTGS2 (prostaglandin-endoperoxide synthase 2): TdgClinicalTrial
- SPG7 (SPG7 matrix AAA peptidase subunit, paraplegin): PharmGKB
- FGFR2 (fibroblast growth factor receptor 2): TEND, TdgClinicalTrial
- NFKB1 (nuclear factor kappa B subunit 1): TEND, TdgClinicalTrial
- CHST3 (carbohydrate sulfotransferase 3): PharmGKB
- HGF (hepatocyte growth factor): NCI
- FCGR3A (Fc gamma receptor IIIa): NCI
- VEGFA (vascular endothelial growth factor A): TALC
- CYP4B1 (cytochrome P450 family 4 subfamily B member 1): PharmGKB
- IL6R (interleukin 6 receptor): NCI
- PPARD (peroxisome proliferator activated receptor delta): PharmGKB
- SULT1C4 (sulfotransferase family 1C member 4): PharmGKB
- RBX1 (ring-box 1): inhibitor; ChEMBL
- RPL13 (ribosomal protein L13): PharmGKB
- ITGB2 (integrin subunit beta 2): NCI
- CRBN (cereblon): inhibitor; ChEMBL, GuideToPharmacology
- HLA-B (major histocompatibility complex, class I, B): NCI
- XRCC5 (X-ray repair cross complementing 5): PharmGKB
- ERCC1 (ERCC excision repair 1, endonuclease non-catalytic subunit): PharmGKB
- MECOM (MDS1 and EVI1 complex locus): NCI
- NAT2 (N-acetyltransferase 2): PharmGKB
- F2R (coagulation factor II thrombin receptor): NCI
- SLC10A2 (solute carrier family 10 member 2): PharmGKB
- ABCC6 (ATP binding cassette subfamily C member 6): PharmGKB
- CYP2C19 (cytochrome P450 family 2 subfamily C member 19): PharmGKB
- CTLA4 (cytotoxic T-lymphocyte associated protein 4): NCI
- FGF2 (fibroblast growth factor 2): PharmGKB
